[acyl-carrier-protein] S-acetyltransferase activity
Saccharomyces cerevisiae S288C, Gene Ontology annotations

Catalysis of the reaction: acetyl-CoA + [acyl-carrier protein] = CoA + acetyl-[acyl-carrier protein].

Identifier: GO:0004313
Synonyms: [acyl-carrier protein] S-acetyltransferase activity; ACP S-acetyltransferase activity
Parent terms: is a S-acetyltransferase activity
Aspect: molecular function
Evidence codes: IDA direct assay; IEA electronic annotation; IMP mutant phenotype; RCA reviewed computational analysis

Genes annotated directly (1):
- FAS1 (tetrafunctional fatty acid synthase subunit FAS1): enables, IMP PMID:1100391; IDA PMID:374077; IEA; RCA (part of fatty acid biosynthetic process; occurs in cytosol; has input information biomacromolecule; has input coenzyme A(4-); has output information biomacromolecule); 1 more
